Phenotype: antennal lobe glomerulus DA4m
Species: Drosophila melanogaster
Database: FlyBase phenotype annotations (phenotypic class, or the anatomical structure affected)
Description: DA4 glomerulus medial to DA4l. It is larger in males than females (Grabe et al, 2016).
Identifier: FBbt:00007361
Synonyms: antennal lobe glomerulus DA4 medial compartment; DA4m
Parent terms: is a antennal lobe glomerulus DA4; is a adult olfactory antennal lobe glomerulus

Genes whose perturbation gives this phenotype (1):
- nub (nubbin): nub<2> PMID:17220884
